microRNA set: AI597468
Species: Mus musculus
Database: miEAA, miRTarBase mature

microRNAs (1):
mmu-miR-26a-5p
